# Spinal nucleus of the trigeminal, oral part

Organism: Mus musculus
Source: Enrichr library Allen Brain Atlas
Set type: genes expressed above or below the brain average in a brain structure
Resource: http://www.brain-map.org/

Up-regulated or higher (301):
Abcc10, Acoxl, Actbl2, Adcy4, Adcy7, Als2, Ankrd16, Aoc2, Ap1m1, APOBEC3B, Ar, Asah2, Asb17, Ascl2, Atoh8, Atp6v1b1, B3galt5, Bace1, Baz2b, Bcas1, Bcl7b, Best2, Blvra, Bnc2, Bpifc,
Brcc3, Brs3, C10ORF10, C16ORF72, C19ORF24, C19ORF25, C2cd2, C2cd3, C3ORF62, C4ORF47, C5ar1, C5ORF47, C9ORF50, Calcb, Calhm4, Card9, Ccr3, CCT8L2, Cd109, Cdc42bpg, Cdkn2aip, Cdx4, Cep290, Cfap53, Cgnl1,
Cgrrf1, Chat, Cited1, Clec11a, Colec10, Cops9, Coq6, Cpm, Cpvl, Csad, CST9L, Ctnnal1, Cwf19l2, Cyb5r2, Dcaf10, Dhx38, Dis3, Dis3l, Dmrt3, Dnlz, Dok7, Eaf1, Eci2, Eefsec, Eif1ad,
Elmod3, Entpd3, Epc2, Eps8l1, Erich1, Esyt1, Evi2a, Eya4, F10, Faf1, Fam120b, Fbln7, Fbn2, Fbxo24, Fbxo40, Fchsd2, Fermt3, Fgfr4, Fn1, Fnta, Frat2, Fstl1, G6pc2, Galk2, Garin2,
Gata3, Gbx2, Gemin7, Gen1, Ggh, Gimap1-gimap5, Gjb5, Glrx, Glud1, Gsc, Gsr, Hapln1, Hars1, Hbp1, Hc, Hccs, Hdx, Hmgxb4, Hscb, Hspb2, Idua, Il4ra, Ints2, Iqcf5, Itga2,
Itga3, Itga9, Itgb1bp2, Itgb3bp, Itpr3, Jmy, Kank4, Kazald1, Kcnip1, Kcnj13, Kcnj14, Kcnq4, Kctd10, Kctd15, Khk, KIAA1919, Klf8, Krt13, Krt26, Ldlrap1, Lipa, Litaf, Lmod2, Lsg1, M6pr,
Mafb, Mbnl1, Med20, Med4, Megf11, Mms22l, Mrap2, Mrm1, Mrpl37, Mrpl46, Mrpl47, Mrps2, Mtap, Mthfd1l, Myadml2, N4bp2, Naalad2, Nacc2, Nck1, Ndufs6, Nit1, Nol9, Nr1i3, Nup42, Nup54,
Nutf2, Osbpl6, Otop2, P2rx6, P2ry2, Paqr4, Parva, Pax8, Pcdhgb5, Pdgfd, Peli3, Pemt, Pex14, Pfn3, Pgls, Pglyrp2, Phf6, Phkg1, Phospho1, Phox2b, Pi4k2a, Pigh, Pigz, Plcd4, Pld1,
Pms2, Poc5, Pold3, Ppig, Ppl, Prcp, Prps2, Pstpip2, Ptcd2, Ptger4, Pthlh, Pus7l, Pwwp3a, Rab38, Rabl2, Rad1, Rarres1, Rbak, Reep4, Rftn2, Rhbdd3, Rhobtb1, Ribc2, Rnase11, Rnase6,
Rnaseh2a, Rpp14, Rrp36, Rtp1, S100a3, S1pr2, Sack1e, Samd4, Sanbr, Sarm1, Saxo6, Scaper, Sdf2, Sema3d, Septin14, Serpine1, Siglec1, Slc38a9, Slc39a11, Slc6a4, Slc9a8, Snip1, Sox9, Spice1, Spr,
Sstr5, Sun5, Surf2, Sv2c, Syt3, Taf6l, Tal2, Tas1r3, Tekt5, Tent5d, Terf2ip, Tgfbrap1, Thbs2, Thnsl1, Tlr7, Tlx1, Tmem132c, Tmem207, Tmem216, Tmem238, Tmem245, Tmem86b, Tnfrsf13b, Tnk2, Tpra1,
Trex2, Trim68, Tsen15, Tsga10ip, Tspan32, Tspo2, Tti2, Ugt2a3, Ulk1, Usp25, Utp6, Vsnl1, Wdr59, Wdr72, Xpo4, Zbbx, Zc3h12c, Zc3hc1, Zcwpw2, Zfp511, Zfp654, Zmat1, Zmym1, ZNF449, ZNF454,
ZNF502

Down-regulated or lower (300):
1700024G13Rik, Abcb4, Ablim3, Acox1, Adam30, Adarb2, Adgrf1, Adh4, Agr2, Ak7, Alg10, Alox12, Alpk3, Amigo2, Amt, Ankrd1, Ankrd28, Ankrd44, Dao, Apoa5, Arpc3, Arsj, Avl9, Avpr1a, Bbs1,
Bcl3, Bex4, Bpifb2, Brip1, Bsx, C11ORF85, C11ORF91, C12ORF56, C12ORF57, C14ORF119, C1ORF50, C1qtnf6, C2ORF73, C2ORF88, C4ORF36, C6ORF15, Cacna2d1, Cacnb3, Card6, Casp2, Cbll1, Cby1, Ccdc134, Ccdc180, Ccdc27,
Ccdc28a, Ccnd1, Cdc42ep2, Cdc42ep4, Cdh11, Cgref1, Cimip2b, Clp1, Cntnap3, Col18a1, Col25a1, Commd2, Cpne5, Cpne7, Cpsf6, Crym, Csta1, Cul4b, Cwc22, Cwh43, Cxadr, CXORF66, Cyp17a1, Cyyr1, Dapp1,
Dcdc5, Dctn4, Dmbt1, Dmrta1, Dnase1, Drd1, Dusp2, Ebi3, Edc4, Eef1b2, Ehd2, Enoph1, Epor, Epsti1, Ercc1, Esf1, Fads2, Fam117b, Fam120c, Fam181b, Fam76a, Fam81b, Fancl, Fbxo17, Fbxw4,
Fcgr2b, Fem1b, Ferry3, Flrt1, Flrt3, Fmnl3, Fos, Fosb, Foxp4, Fsd1l, Fxr1, Fxyd1, Gabrd, Gas2l1, Gldc, Gnai2, Gpr153, Gpr179, Gria1, Gstm1, Gsx1, Gtf3a, Gucy1b1, Hnf4g, Hoxb1,
Hpcal4, Hspa12b, Hyal4, Id2, Ifne, Igsf8, INS, Irf6, Kat8, Kcng3, Khsrp, Klf6, Klhdc8b, Klrb1, Krt17, Lamp3, Lax1, Lcn6, Ldha, Lingo2, Lipc, LOC100129924, LOC101929327, Lrrc15, Lrrc3b,
Lrrc8d, Lrtm1, Mapk4, Marchf10, Mcfd2, Mdfi, Mdm4, Meig1, Mmp16, Morn1, Mrpl14, Mtch1, Mttp, Myo1b, Myo3b, Myod1, Mzf1, Naglu, Nags, Ndufa7, Nell2, Nfkbil1, Nos3, Npas2, Nprl3,
Nr2c2, Nt5dc3, Ntsr2, Nudcd1, Opn3, Opn4, Or10a2, Or4m1, Or56a4, Osgep, Pamr1, Pask, Pcca, Pcdhga2, Pcdhga6, Pdyn, Pea15a, Pgrmc2, Phf13, Phyh, Pkn2, Plekhm3, Pou5f1, Ppic, Ppie,
Ppp1r11, Pprc1, Prmt2, Prox1, Prph2, Prrc1, Psme3ip1, Ptprn2, Ptpru, Qprt, Rab1a, Rai14, Ramp2, Raver1, Rcn1, Rd3, Rdh10, Rfx2, Rgl3, Rgs8, Rhbdl1, Rnase9, Zfp36, Rnf215, Rpl30,
RSPH3, S1pr1, Sap30bp, Scn3b, Scn7a, Sec61b, Sema6c, Sergef, Serpinb11, Sestd1, Sfxn3, Sgsm2, Shc2, Shisa2, Sim1, Slc1a3, Slc1a7, Slc22a15, Gda, Slc25a38, Slc25a44, Slc2a13, Slc30a1, Slc35f1, Slc4a1ap,
Slc5a12, Slc66a2, Snap29, Spef1, Spn, Srsf9, Ssr4, Stoml3, Stx5a, Suclg2, Surf6, Syt9, T, Taar9, Taf1, Taf12, Tapbpl, TAS2R16, Tdp1, Tet2, Tfap2d, Tgfb1, Themis, Thsd4, Tlcd2,
Tmem179b, Tmem200a, Tmem38a, Tmem95, Tnfaip8l1, Tnfsf15, Tnfsf4, Toe1, Tollip, Trmt9b, Tspoap1, Tspyl1, Tssc4, Txndc12, Ugt2a2, Vwa3a, Xkr5, Zbtb5, Zdhhc22, Zdhhc7, Zfp207, ZNF25, ZNF286A, ZNF790, Zw10
